trehalose metabolic process
Bos taurus, Gene Ontology annotations

The chemical reactions and pathways involving trehalose, a disaccharide that consists of two molecules of glucose and is isomeric with sucrose.

Identifier: GO:0005991
Synonyms: mycose metabolic process; mycose metabolism; mykose metabolic process; mykose metabolism; trehalose metabolism
Parent terms: is a disaccharide metabolic process
Child terms with annotated genes: trehalose catabolic process (1)
Aspect: biological process
Evidence codes: IEA electronic annotation

Genes annotated directly (1):
- TREH (trehalase): involved in, IEA
